Organism: Homo sapiens
Source: Gene Ontology annotations
Aspect: molecular function
Evidence codes: EXP inferred from experiment; IBA biological aspect of ancestor; IDA direct assay; IEA electronic annotation

Genes annotated directly (1):
- GATM: enables, IDA PMID:27233232; EXP PMID:36543883; EXP PMID:3800397; IDA PMID:9218780; 3 more

GO term: glycine amidinotransferase activity
Catalysis of the reaction: L-arginine + glycine = L-ornithine + guanidinoacetate.
Identifier: GO:0015068
Parent terms: is a amidinotransferase activity
